Organism: Homo sapiens
Source: GeneSigDB
Tissue: Lymphoma
Study organism: Human
Platform: affy_U133A
Source paper: PMID 15933052, Table11

Genes (26):
PCP4 IFIT1 IFI44 HSPA1A GAGE2C ITIH5 CCL20 IFI27 IFI44L CYP1B1 PALLD ENPP2 DDX60 TPO GLUL SERPINA6 CXCR4 CXCL12 CALD1 OAS2 PTPRK BCHE HMOX1 CXCL11 HAND1
PARP12

Signature: Lymphoma_Baumforth05_26genes
Table 1. Differentially expressed genes in EBV-infected KM-H2 compared with control cells Only genes that had a positive or negative change of 2.5-fold or greater and a false discovery rate of 5% or less were included. Autotaxin is represented by its gene symbol  ENPP2. GPCR indicates G-protein-coupled receptor.
